Organism: Homo sapiens
Source: ChEA3 tissue library, prostate
Content: genes co-expressed with the factor in samples of this tissue

Co-expressed genes (300):
ZNF256, ZNF823, ZNF845, ZNF416, ZNF79, CSTF2T, ZNF749, ZBTB33, ZNF211, ZNF627, ADO, ZNF17, SLC39A9, FBXW11, NSF, ZNF134, ZNF443, MRPL49, ZNF184, TOMM70, RPS11, NONO, RBM12, GID8, PARG,
POFUT1, ZNF41, ZNF12, USP30, RPL6, CUL4B, FAF2, GRPEL2, GLE1, PRPF31, TSPEAR, EXD2, NECAP1, ZSWIM3, ZNF174, SEC23B, GTF2E1, CFAP20, CSNK2A1, MTNAP1, KIFBP, ZBTB6, ZNF816, INTS2, FAM32A,
RPS17, PSMD10, ALAS1, MLEC, ZNF92, POLR3B, RAB1B, ARMCX6, CALR, ZNF625-ZNF20, MACIR, WDR82, MRPL35, DLG3, ZNF420, RANBP6, MTMR1, JADE3, WDR89, UNC119B, CLCN4, OBI1, ZNF175, POLR2B, CSTF2,
NCOA5, PJA1, ADNP2, STIP1, FASTKD5, ZNF322, NSFL1C, CAPRIN1, SMG8, SEC24C, RBBP9, PRKAG1, TRMT5, UBE4A, UBTD2, RP11-463D19.2, CCT2, ZNF57, CBX1, NARS2, ZNF658, CRNKL1, CBX8, CTD-2331H12.8, EAF1,
C3orf38, CLTRN, HNRNPH2, PHF6, ZNF805, UBFD1, KDM4D, MKS1, AAR2, DCAF7, ALG10, UPRT, YTHDF1, API5, EIF3G, MRPL58, INTS8, ZNF317, SNX12, CPNE3, ST13, PRMT5, ANXA7, POLR3F, ATXN7L3B,
KCTD2, FAM220A, NDUFV2P1, RNF113A, KIAA1191, MIER3, TMX2, NOL11, SUMO2, SND1, COQ9, RP11-423H2.1, GPKOW, BBS10, KAT14, RBM4, CTD-3138B18.4, MFAP3, UBE2L3, SLC9A6, RP11-27I1.4, RRM2B, PPFIA3, STT3A, CCNT1,
PHKA1, GPAM, ACTR8, BABAM1, LANCL2, DCTN4, VAMP7, SLC30A5, XRN2, TSR2, INTS13, LA16C-60H5.7, HMGN1, DNAJC9, ZNF658B, GPRASP2, OLA1, ODAD3, USP5, ZSCAN16, ZNF543, AL109923.1, RPS25, FAM199X, MTERF3,
FARSA, USP10, GSS, PRKAR1A, MMGT1, LAMP2, FTSJ3, LSM14B, KLHL42, GZF1, TYW1, BORCS8-MEF2B, ZFP1, DHX40, IK, G3BP1, BMS1, PELO, JPT2, C21orf91, CTD-3105H18.16, PEX19, UBB, ZW10, DCUN1D1,
ZNF792, LARS2, MSL3B, MFAP1, COPS3, RTL6, UBL4A, CGRRF1, ZNF286A, CHMP2A, ZSCAN32, DOLPP1, AP3M1, ABHD10, RAD21, EIF2S1, RPS5, CALM1, ZBTB9, HNRNPK, COPB1, ZNF132, ACBD3, SGPP1, DHRS4,
PRRC1, PRAC2, RAD54B, DERL1, NAP1L2, EXOC5, ANKRD40, APMAP, PYM1, EIF4E2, HTATSF1, NCBP2, CCNQ, NME2, RNF34, IGBP1, STK35, MNAT1, DNAL4, NBEAP3, ATP6V1A, FMC1-LUC7L2, FBXO28, MTFR1, MORF4L2,
RP11-611O2.3, TRMT10C, AC003006.7, RTCB, VBP1, TNPO3, TFAM, EEF1G, AAGAB, RRN3, GRSF1, PEX12, EID1, SLC35F2, XRCC5, ERGIC3, TOMM34, NOA1, MID2, C11orf98, KLHL9, TAF9B, TP53RK, ZNF887P, FAM120AOS,
MRPS35, DDX49, MMUT, CDC23, SDE2, FANCB, FADD, AFG3L2, THUMPD3, NAA50, MAL2, HSPA14, UTP18, NKRF, TFPT, PMS2, NOMO1, PRRG1, SLC25A14, RP11-111K18.1, RP11-618P13.1, MAX, TTC1, CRYL1, KLHL11

Transcription factor: ZNF304 (zinc finger protein 304)
